Blood group antigen proteins
Homo sapiens, Human Protein Atlas

Genes (31):
ACHE, ACKR1, AQP1, AQP3, ART4, B3GALNT1, BCAM, BSG, C4A, C4B, CD151, CD44, CD55, CR1, ERMAP, FUT1, FUT2, FUT3, GYPA, GYPB, GYPC, ICAM4, KEL, RHCE, RHD,
SEMA7A, SLC14A1, SLC4A1, SMIM1, XG, XK
